# TRAIL

Organism: Rattus norvegicus
Source: Institute of Bioinformatics, Enrichment Map gene sets
Note: members projected from human orthologs

Genes (48):
Aifm1 Akt1 Apaf1 Atm Bak1 Bax Bcl10 Bex3 Bid Casp1 Casp2 Casp3 Casp7 Casp8 Cbl Cflar Chek2 Creb1 Csnk2a1 Ctnnb1 Ctsb Cycs Dap3 Diablo Fadd
H2ax Ikbkg Irf5 Map3k7 Mapk1 Mapk14 Mapk3 Mcl1 Nfkb1 Nfkbia Parp1 Prkaa1 Prkdc Rela Ripk1 Src Tnfrsf10b Tnfrsf11b Tnfsf10 Tradd Traf2 Vdac1 Xiap
